Miro GTPase Cycle
Homo sapiens, Harmonizome dataset Reactome Pathways 2024

Link: https://reactome.org/PathwayBrowser/#/R-HSA-9715370
Set type: pathway
Association: protein-pathway associations from curated pathways
Measurement: association by literature curation

Genes (8):
- MFN1 (mitofusin 1)
- MFN2 (mitofusin 2)
- MYO19 (myosin XIX)
- RAP1GDS1 (Rap1 GTPase-GDP dissociation stimulator 1)
- RHOT1 (ras homolog family member T1)
- RHOT2 (ras homolog family member T2)
- TRAK1 (trafficking kinesin protein 1)
- TRAK2 (trafficking kinesin protein 2)
